GO term: GARP complex
Species: Rattus norvegicus
Database: Gene Ontology annotations
Description: A quatrefoil tethering complex required for retrograde traffic from the early endosome back to the late Golgi and biogenesis of cytoplasmic vesicles.
Identifier: GO:0000938
Synonyms: Golgi associated retrograde protein complex; VFT tethering complex; Vps fifty three tethering complex
Parent terms: is a vesicle tethering complex; part of Golgi apparatus; part of cytoplasmic vesicle
Aspect: cellular component
Evidence codes: IBA biological aspect of ancestor; IEA electronic annotation; ISO sequence orthology; ISS sequence or structural similarity

Genes annotated directly (5):
- Eipr1 (EARP complex and GARP complex interacting protein 1): colocalizes with, ISS; IEA | part of, ISO
- Vps51 (VPS51 subunit of GARP complex): part of, IBA; IEA; ISO
- Vps52 (VPS52 subunit of GARP complex): part of, IBA; IEA; ISO
- Vps53 (VPS53 subunit of GARP complex): part of, IEA; ISO
- Vps54 (VPS54 subunit of GARP complex): part of, IEA; ISS; IBA; ISO
